GO term: glycerate kinase activity
Species: Aspergillus nidulans FGSC A4
Database: Gene Ontology annotations
Description: Catalysis of the reaction: D-glycerate + ATP = 3-phospho-D-glycerate + ADP + 2 H+.
Identifier: GO:0008887
Parent terms: is a kinase activity; is a phosphotransferase activity, alcohol group as acceptor
Aspect: molecular function
Evidence codes: IEA electronic annotation

Genes annotated directly (1):
- ANIA_06943 (glycerate kinase family protein): enables, IEA
